GO term: phagolysosome assembly
Species: Sus scrofa
Database: Gene Ontology annotations
Description: The process that results in the fusion of a phagosome, a vesicle formed by phagocytosis, with a lysosome.
Identifier: GO:0001845
Parent terms: is a lysosome organization; is a vesicle organization; is a organelle assembly; part of phagocytosis; part of phagosome maturation
Child terms with annotated genes: phagosome-lysosome fusion (8)
Aspect: biological process
Evidence codes: IBA biological aspect of ancestor; IEA electronic annotation

Genes annotated directly (3):
- CORO1A (coronin 1A): involved in, IEA
- SRPX (sushi repeat containing protein X-linked): involved in, IBA
- RAB14 (RAB14, member RAS oncogene family): involved in, IBA

Further genes annotated to more specific terms (8):
- CLN3 (CLN3 lysosomal/endosomal transmembrane protein, battenin)
- PIKFYVE (phosphoinositide kinase, FYVE-type zinc finger containing)
- RAB20 (RAB20, member RAS oncogene family)
- RAB32 (RAB32, member RAS oncogene family)
- RAB34 (RAB34, member RAS oncogene family)
- RAB39A (RAB39A, member RAS oncogene family)
- RAB7B (RAB7B, member RAS oncogene family)
- TMEM175 (transmembrane protein 175)
